GO term: alpha-1,6-mannosyltransferase activity
Species: Caenorhabditis elegans
Database: Gene Ontology annotations
Description: Catalysis of the transfer of a mannose residue to an oligosaccharide, forming an alpha-(1->6) linkage.
Identifier: GO:0000009
Synonyms: 1,6-alpha-mannosyltransferase activity
Parent terms: is a mannosyltransferase activity
Child terms with annotated genes: dol-P-Man:Man(7)GlcNAc(2)-PP-Dol alpha-1,6-mannosyltransferase activity (1); GDP-Man:Man(2)GlcNAc(2)-PP-Dol alpha-1,6-mannosyltransferase activity (2); dol-P-Man:Man(1)GlcN-acyl-PI alpha-1,6-mannosyltransferase activity (1)
Aspect: molecular function
Evidence codes: IBA biological aspect of ancestor; IEA electronic annotation; ISS sequence or structural similarity

Genes annotated directly (2):
- algn-12 (Dol-P-Man:Man(7)GlcNAc(2)-PP-Dol alpha-1,6-mannosyltransferase): enables, ISS; IBA
- pigv-1 (GPI mannosyltransferase pigv-1): enables, IEA

Further genes annotated to more specific terms (2):
- algn-2 (Alpha-1,3/1,6-mannosyltransferase ALG2)
- bus-8B (Alpha-1,3/1,6-mannosyltransferase ALG2)
